Organism: Drosophila melanogaster
Source: Gene Ontology annotations
Aspect: biological process
Evidence codes: IBA biological aspect of ancestor; IDA direct assay; IEA electronic annotation; IMP mutant phenotype

Genes annotated directly (8):
- Acf: involved in, IDA PMID:10385622; IDA PMID:9230310
- asf1 (anti-silencing factor 1): involved in, IMP PMID:10591219; IBA
- Caf1-105: involved in, IDA PMID:11533245; IEA
- Caf1-180: involved in, IDA PMID:11533245; IBA
- Caf1-55: involved in, IDA PMID:10591219; IDA PMID:11533245; IDA PMID:8887645; IDA PMID:9230310
- Iswi (Imitation SWI): involved in, IDA PMID:10385622; IDA PMID:9230310
- Nap1 (Nucleosome assembly protein 1): involved in, IDA PMID:9230310
- Nasp (Nuclear autoantigenic sperm protein): involved in, IBA

Complexes and other annotated entities (1):
- Chromatin assembly factor 1 complex: involved in, IDA PMID:11533245

GO term: DNA replication-dependent chromatin assembly
The formation of nucleosomes on newly synthesized DNA, coupled to strand elongation.
Identifier: GO:0006335
Parent terms: is a chromatin organization
